Pregnancy Complications
Homo sapiens, DisGeNET, all sources

UMLS: C0032962
Class: Pathologic Function

Score 0.3 or more (3):
JAK2, FAAH, HSD11B2

Score 0.1 to 0.3 (1):
- NCOA2 (nuclear receptor coactivator 2)

Score below 0.1, mostly text-mined (9):
ANXA5, CRP, F2, F5, IL10, LEP, LEPR, MTHFR, TNF
